Primary Carcinoma
Homo sapiens, Enrichr library DisGeNET

Set type: genes associated with a disease
Resource: https://www.disgenet.org

Genes (42):
MMP7, CASP8, BRAF, PGR, MAP2K4, GPRC5A, ZNF217, CD5, SMAD4, ALDH2, ERBB2, KRAS, ODC1, TP53, NME1, SLC25A21, IVL, RASSF1, MLH1, S100A4, USP22, LPCAT1, CDKN2A, CCND1, EZH2,
TNFRSF11B, HLA-E, KIT, KLLN, APOC1, MMP11, MRC1, RARRES1, EGFR, TNFSF10, MED15, ITGAM, MIR221, CLU, GLI1, THBS1, FRA16D
